DMBX1 (diencephalon/mesencephalon homeobox 1)
Homo sapiens, ChEA3 tissue library, brain

Content: genes co-expressed with the factor in samples of this tissue

Co-expressed genes (300):
CYCSP35, OR7E105P, OR10J1, LL22NC03-22A12.9, TRAV13-1, KRT74, MTHFD2P5, MMP26, TRMT112P3, RPS17P13, RTP2, GEMIN2P2, MTCYBP7, LINC02694, SH2D6, SLFN12L, KLRK1, OR8B7P, DUX4L18, ZNF286A, CTD-2206N4.4, NXNL2, CTD-2643K12.1, FMO5, ANKLE1,
TCF23, ANKRD10, GGT6, GEMIN2, GPR137C, LDHAL6CP, SLC6A20, SLC5A1, UGT1A7, LMO1, TRA2A, AASS, CIROZ, GCSAML, ZNF807P, MCOLN3, EFCAB3, LRRC74B, NIBAN3, POTEC, LYL1, SOX4, TPH2, OLA1P3, GALR1,
DNAJB7, TNFRSF9, ZNF518B, IFIT1B, USHBP1, RP11-111F16.2, RP11-307A17.2, LBX2, SRSF6, PDE6A, IGDCC4, DENND2C, LINC02898, CSNK1A1, MCOLN2, CTCFL, TECRL, ACSM2A, TIA1, RDH16, IYD, AMD1P4, DUXAP7, AC083899.1, PKDREJ,
NNAT, AGAP13P, RP11-551L14.4, CCDC38, DELEC1, FAM227A, ACTR3C, SRARP, IARS2P1, UGT1A1, ARID2, ETNK1, SKOR2, COLEC11, BSND, OCLN, RPS11P5, ZC3H11D, RP11-455G16.1, ACSM2B, SLC30A2, DCX, RP11-749H20.3, OR7E21P, SCART1,
AURKA, HTN1, HCAR1, SPN, HRH4, PSMD12P1, ATP8B3, KCNA7, SEC14L6, EPPIN, DAAM1, C4BPB, NKX2-2, POGZ, CASP14, NECTIN4, ZBTB8B, ABCC6, WSB1, AC092933.4, AKR1B15, MYOM3, RAD21, ROBO3, GADL1,
ZNF665, MZB1, AL354828.1, TMEM41B, ALPK1, ZNF736P9Y, SLC22A25, CCDC150, EYS, DCLRE1C, DSN1, RP11-490K7.4, F2RL3, RIMKLB, SHISAL2A, FCRLA, ZNF835, PABPC1P11, ADH4, USP26, NCMAP, LPO, RP11-351I24.3, MYH4, SLC35F1,
TOGARAM2, APELA, EIF4E, GTF2IP7, TMC2, ARID4A, RP11-286N22.8, BRIP1, MDM4, ZNF562, CTR9, ZNF677, FCAR, SLC34A2, NREP, PAN3, CCL28, NHSL1, PTBP2, RP11-153M7.3, UPK3BL1, TMEM33, RP11-572P18.1, AL365202.1, POLR2J3,
CFAP69, C2orf92, UGT2B15, C18orf54, TMEM236, CPN2, HSD17B2, LGSN, VNN3P, CTC-359D24.3, CTD-2554C21.2, G6PC1, TMEM182, CYP2B7P, CYSLTR2, WHAMMP3, C5AR2, TLK1, RFX2, LCLAT1, ZNF117, ALG10B, SNRPGP10, RP1-76C18.1, C6orf62,
ANXA13, STRN3, CA5B, PTGIR, RP11-568K15.1, RP4-635E18.9, CTC-281F24.3, SPATA6L, THUMPD1, C1orf56, PGGT1B, OTUD6A, RP11-484L7.2, PPIAP29, FAM106A, TCAF2, RPS2P45, POGLUT1, FBXO48, AP002962.1, FAM76A, UBA6, ZNF969P, INSL6, KLF8,
CASP10, CHP2, FYB2, RP11-157L3.11, DUOX2, PRPF39, ADGRF1, HAMP, NLRP12, PRRG4, PSMB5, KCNK6, CD209, PARP15, IL12RB1, CLLU1, CNOT9, SRGAP2C, COX6B2, DNAJC16, ACSM3, RP11-1212A22.4, NBPF14, LSM12, CTB-50L17.14,
THRAP3, UGT2A1, TMEM154, ZFHX4, TPTE2P2, SRSF10, HELB, CNGB1, TMPRSS4, TCF12, HNRNPH1, ZNF713, CHMP1B2P, NUDT19, PNPLA5, TCAM1P, ATP10B, MOCOS, CASP16P, ARL17B, SIGLEC10, KIR3DX1, CYP4F11, CEP95, MAPK1IP1L,
LY9, NBPF10, LDHC, ZNF774, CCDC125, TMEM105, HTRA4, SAR1A, ZNF284, POU5F2, MAP1B, ST8SIA2, CRACR2A, ABCA1, HTN3, CCDC190, LYN, L2HGDH, CHP1, NLRP11, ZNF785, IL21R, AC131263.1, MMS22L, SLC47A1
